# some die during third instar larval stage

Organism: Drosophila melanogaster
Source: FlyBase phenotype annotations (phenotypic class, or the anatomical structure affected)
Aspect: phenotypic class

A phenotype of a population that is the death of a significant proportion of animals in that population during the third instar larval stage.

Genes whose perturbation gives this phenotype (95):
- mEFG1 (mitochondrial translation elongation factor G 1): mEFG1<Del-EY1> (recessive) PMID:21364917
- Usp5 (Ubiquitin specific protease 5): Usp5<UAS.cKa> (heat sensitive) PMID:25806519
- woc (without children): woc<B111> (recessive) PMID:16364909; woc<468> (recessive) PMID:16364909; woc<251> (recessive) PMID:16364909
- Gp93 (Glycoprotein 93): Gp93<3> (recessive) PMID:20044986; Gp93<1> (recessive) PMID:20044986; Gp93<2> (recessive) PMID:20044986
- mthl5 (methuselah-like 5): mthl5<MB03076> PMID:33653875
- Set2 (SET domain containing 2): Set2<1> PMID:17936709
- Utx (Utx histone demethylase): Utx<Δ> (germline clone, rescuable maternal effect) PMID:23900545
- lwr (lesswright): lwr<13> (recessive); lwr<5> PMID:15882582; lwr<4-3> PMID:15882582
- unc-45 (uncoordinated 45): unc-45<EY03034> PMID:21285246
- sgg (shaggy): sgg<10> PMID:15269269
- Ehbp1 (Eps15 homology domain containing protein-binding protein 1): Ehbp1<ΔEx24> (recessive) PMID:22213802; Ehbp1<T14> (recessive) PMID:22213802; Ehbp1<k09837> (recessive) PMID:22213802
- heix (heixuedian): heix<AR4710> (recessive)
- l(3)R70 (lethal of Roberts 70): l(3)R70<1> PMID:825718
- AMPKalpha (AMP-activated protein kinase alpha subunit): AMPKα<1> PMID:24337116; AMPKα<2> PMID:24337116; AMPKα<3> PMID:24337116; 1 more
- alpha-Spec (alpha Spectrin): α-Spec<1.3> PMID:17215305; α-Spec<P-2> PMID:17215305
- Upf1 (Upf1 RNA helicase): Upf1<26A> PMID:22740637
- Mmp1 (Matrix metalloproteinase 1): Mmp1<Q112stop> PMID:21669931
- MED6 (Mediator complex subunit 6): MED6<26> (recessive) PMID:11438678
- Elp6 (Elongator complex protein 6): Elp6<05137> PMID:22645656
- mtm (myotubularin): mtm<z2-4747> PMID:20696708; mtm<Δ210> PMID:20696708; mtm<Δ77> PMID:20696708
- dor (deep orange): dor<C107> (male limited) PMID:20418542; dor<8> (male limited) PMID:20418542; dor<D185> (male limited) PMID:20418542
- DCP2 (Decapping protein 2): DCP2<tb> (recessive) PMID:32591349
- MED15 (Mediator complex subunit 15): MED15<js1> (recessive); MED15<js2> (recessive)
- TBPH (TAR DNA-binding protein-43 homolog): TBPH<DD96> PMID:23307927
- Tap42 (Two A-associated protein of 42kDa): Tap42<Δ305b> (recessive) PMID:15802506
- EndoGI (Endonuclease G inhibitor): EndoGI<cwk> PMID:21055464
- Sfmbt (Scm-related gene containing four mbt domains): Sfmbt<1> PMID:16618800
- CSN8 (COP9 signalosome subunit 8): CSN8<50-2> (recessive) PMID:18298797
- Hr4 (Hormone receptor 4): Hr4<Hsp70.PK> (heat sensitive) PMID:15935763
- EC666: EC666<EC666> PMID:16507586
- Treh (Trehalase): Treh<18> PMID:25003205; Treh<41> PMID:25003205
- MTF-1 (Metal response element-binding Transcription Factor-1): MTF-1<140-1R> PMID:15833915
- Pex5 (Peroxin 5): Pex5<MI06050> PMID:30389805
- Aos1 (Activator of SUMO 1): Aos1<N1> PMID:22745316; Aos1<N2> PMID:22745316
- lqfR (liquid facets-Related): lqfR<Δ117> (recessive) PMID:19376106
- bun (bunched): bun<200B> (recessive) PMID:18226226
- Pxn (Peroxidasin): Pxn<11> (recessive) PMID:38000777
- l(3)L1M: l(3)L1M<L1M> (recessive) PMID:14663523
- l(3)R18 (lethal of Roberts 18): l(3)R18<1> PMID:825718
- MetRS-m (Methionyl-tRNA synthetase, mitochondrial): MetRS-m<c00449> PMID:22448145
- Lam (Lamin): Lam<04643> (recessive) PMID:16209949
- Kdm2 (Lysine demethylase 2): Kdm2<DG12810> PMID:25016215
- Egm (Enigma): Egm<1> PMID:16434470
- stj (straightjacket): stj<k10814> (recessive) PMID:18171920
- Upf2 (Upf2): Upf2<25G> (male) PMID:24429422; Upf2<14J> (male) PMID:24429422; Upf2<25G> PMID:22740637
- Ccdc56 (Coiled-coil domain containing 56): Ccdc56<D6> PMID:22610097; Ccdc56<D11> (recessive) PMID:22610097
- mora (morgana): mora<c02881> PMID:20230755
- Orc6 (Origin recognition complex subunit 6): Orc6<35> PMID:19541634
- eIF4E1 (eukaryotic translation initiation factor 4E1): eIF4E1<Scim-a> PMID:15649359
- nompC (no mechanoreceptor potential C): nompC<3> PMID:20696376; nompC<2> PMID:20696376
- ssp (sunspot): ssp<598> PMID:20430750
- ThrRS (Threonyl-tRNA synthetase): ThrRS<41-252> (recessive)
- didum (dilute class unconventional myosin): didum<Q1052st> (recessive) PMID:16126191
- Npc1a (Niemann-Pick type C-1a): Npc1a<94A> (recessive) PMID:16079224
- ago (archipelago): ago<Δ3-7> PMID:23459416
- Cdk8 (Cyclin-dependent kinase 8): Cdk8<K185> (recessive) PMID:17290221
- mTor (mechanistic Target of rapamycin): mTor<G2256D> (recessive) PMID:16219781
- Arl1 (ADP ribosylation factor-like 1): Arl1<1> PMID:24610947; Arl1<2> PMID:24610947
- Ntf-2 (Nuclear transport factor-2): Ntf-2<G0428> (recessive) PMID:11943764
- dco (discs overgrown): dco<18> PMID:2016052
- Brms1 (BRMS1 transcriptional repressor): Brms1<086-2> PMID:23707898
- polo (polo): polo<S025604> PMID:16412419; polo<S025604> PMID:21602789
- lace (lace): lace<k05305> (nutrition conditional) PMID:20940226
- krz (kurtz): krz<d1> PMID:21437272
- Snoo (Sno oncogene): Snoo<EX17B> (recessive) PMID:16951053
- dally (division abnormally delayed): dally<80> PMID:19047407
- tko (technical knockout): tko<A>
- cbt (cabut): cbt<D41> PMID:33558234
- Madm (MLF1-adaptor molecule): Madm<3T4> PMID:20149264
- cdm (cadmus): cdm<164> (recessive) PMID:19403829; cdm<177> (recessive) PMID:19403829
- fry (furry): fry<MI12326-TG4.1> PMID:38479391
- Alr (Augmenter of liver regeneration): Alr<3> (recessive) PMID:18485344; Alr<2> (recessive) PMID:18485344; Alr<1> (recessive) PMID:18485344
- temp (tempura): temp<G> PMID:24492843; temp<D> PMID:24492843; temp<A> PMID:24492843
- Crag (Calmodulin-binding protein related to a Rab3 GDP/GTP exchange protein): Crag<D> (recessive) PMID:23226104
- Dg (Dystroglycan): Dg<248> PMID:17881734; Dg<323> PMID:17881734
- CG13392 (uncharacterized protein): Tmem126<39-565> (recessive); Tmem126<17-1362> (recessive); Tmem126<AX372> (recessive)
- RagC-D (Ras-related GTP binding C/D): RagC-D<EY11726> PMID:18604198
- Tango11 (Transport and Golgi organization 11): Tango11<1>; Tango11<2>
- dlg1 (discs large 1): dlg1<A40.2> PMID:18171947
- lic (licorne): lic<d13> PMID:19917724
- pds5 (precocious dissociation of sisters 5): pds5<e6> PMID:16207752; pds5<e3> PMID:16207752
- nclb (no child left behind): nclb<2> PMID:21752937
- not (non-stop): not<5-HA-1189> PMID:35393473
- en (engrailed): en<enHSP2.-250bp> PMID:19675130
- scf (supercoiling factor): scf<1> (recessive) PMID:18076572
- ave (aveugle): ave<108V> (recessive) PMID:16600911
- CG33228 (uncharacterized protein): CG33228<D2> (recessive) PMID:15210994; CG33228<D31A> (recessive) PMID:15210994
- Ddc (Dopa decarboxylase): Ddc<k02104> PMID:16122730
- trol (terribly reduced optic lobes): trol<G0374> PMID:12203732; trol<G0023> PMID:12203732; trol<G0271> (recessive) PMID:12203732
- mle (maleless): mle<1> PMID:18451980
- Rbf (Retinoblastoma-family protein): Rbf<Δ14> PMID:16082225
- pasha (partner of drosha): pasha<KO> (recessive) PMID:19047376
- Nle (Notchless): Nle<js1> (recessive)
- CG16935 (uncharacterized protein): Mecr<CR70041-TG4.1> PMID:37653044; Mecr<LL04663> PMID:37653044
- APP-BP1 (beta-Amyloid precursor protein binding protein 1): APP-BP1<Ex62> PMID:16628230

Further genes annotated to more specific terms (17):
- Dhc64C (Dynein heavy chain 64C)
- EloC (Elongin C)
- Gmer (GDP-4-keto-6-deoxy-D-mannose 3,5-epimerase/4-reductase)
- Hrb27C (Heterogeneous nuclear ribonucleoprotein at 27C)
- Hsc20 (Heat shock protein cognate 20)
- Khc (Kinesin heavy chain)
- l(3)hem (lethal (3) hematopoiesis missing)
- Marf (Mitochondrial assembly regulatory factor)
- Mob4 (MOB kinase activator 4)
- MTPAP (mitochondrial poly(A) polymerase)
- Pka-C1 (Protein kinase, cAMP-dependent, catalytic subunit 1)
- PolG1 (DNA polymerase gamma subunit 1)
- sov (small ovary)
- Su(var)3-7 (Suppressor of variegation 3-7)
- Synd (Syndapin)
- unc-104 (uncoordinated-104)
- wcy (wacky)

Identifier: FBcv:0002024
Parent terms: is a some die during larval stage
Child terms with annotated genes: majority die during third instar larval stage (22)
